Organism: Homo sapiens
Source: DisGeNET, all sources
Class: Disease or Syndrome

Score below 0.1, mostly text-mined (13):
CRK, MAPK14, IL10, MT-CO2, MAPK1, PTGS2, TGFBR1, AIMP2, GRAP2, AHSA1, RNF19A, POLDIP2, MTCO2P12

Disease: Meniscal degeneration
UMLS: C2721566
